# HIVEP2

Organism: Homo sapiens
Source: miEAA, NPInter mature

microRNAs (79):
- hsa-miR-124-3p
- hsa-miR-1279
- hsa-miR-129-2-3p
- hsa-miR-130a-3p
- hsa-miR-130b-3p
- hsa-miR-1322
- hsa-miR-1323
- hsa-miR-148a-3p
- hsa-miR-148b-3p
- hsa-miR-152-3p
- hsa-miR-154-3p
- hsa-miR-15b-3p
- hsa-miR-16-1-3p
- hsa-miR-190a-5p
- hsa-miR-190b-5p
- hsa-miR-196b-3p
- hsa-miR-19a-3p
- hsa-miR-19b-1-5p
- hsa-miR-19b-2-5p
- hsa-miR-2052
- hsa-miR-2115-3p
- hsa-miR-223-3p
- hsa-miR-23a-3p
- hsa-miR-23b-3p
- hsa-miR-26b-3p
- hsa-miR-301a-3p
- hsa-miR-301b-3p
- hsa-miR-30a-3p
- hsa-miR-30d-3p
- hsa-miR-30e-3p
- hsa-miR-3160-3p
- hsa-miR-3163
- hsa-miR-3194-5p
- hsa-miR-32-3p
- hsa-miR-320a-3p
- hsa-miR-320b
- hsa-miR-320c
- hsa-miR-320d
- hsa-miR-320e
- hsa-miR-338-3p
- hsa-miR-33a-3p
- hsa-miR-340-3p
- hsa-miR-342-3p
- hsa-miR-34a-3p
- hsa-miR-361-3p
- hsa-miR-3666
- hsa-miR-376a-5p
- hsa-miR-383-5p
- hsa-miR-410-3p
- hsa-miR-4277
- hsa-miR-4295
- hsa-miR-4307
- hsa-miR-4312
- hsa-miR-4328
- hsa-miR-4429
- hsa-miR-449b-3p
- hsa-miR-452-3p
- hsa-miR-454-3p
- hsa-miR-486-3p
- hsa-miR-487a-3p
- hsa-miR-493-3p
- hsa-miR-499a-3p
- hsa-miR-517c-3p
- hsa-miR-519a-3p
- hsa-miR-519b-3p
- hsa-miR-519c-3p
- hsa-miR-525-3p
- hsa-miR-548c-3p
- hsa-miR-548n
- hsa-miR-548t-5p
- hsa-miR-558
- hsa-miR-567
- hsa-miR-579-3p
- hsa-miR-582-3p
- hsa-miR-590-3p
- hsa-miR-595
- hsa-miR-640
- hsa-miR-770-5p
- hsa-miR-9-3p
